microRNA set: LRRC8E
Species: Homo sapiens
Database: miEAA, miRTarBase mature

microRNAs (1):
hsa-miR-26b-5p
